Transcription factor: AP3 (AT3G54340)
Species: Arabidopsis thaliana
Database: AGRIS AtRegNet

Confirmed direct targets, activated (1):
- AP3 (K-box region and MADS-box transcription factor family protein)

Confirmed direct targets, activated, PMID 12956955 (1):
SUP

Confirmed direct targets, activated, PMID 9489703 (1):
- NAP (NAC-like, activated by AP3/PI)

Confirmed direct targets, repressed, PMID 16640596 (1):
AP1
